GO term: saccharopine dehydrogenase (NAD+, L-glutamate-forming) activity
Species: Macaca mulatta
Database: Gene Ontology annotations
Description: Catalysis of the reaction: L-saccharopine + H2O + NAD+ = L-glutamate + allysine + H+ + NADH.
Identifier: GO:0047131
Parent terms: is a saccharopine dehydrogenase activity
Aspect: molecular function
Evidence codes: IEA electronic annotation

Genes annotated directly (1):
- AASS (aminoadipate-semialdehyde synthase): enables, IEA
